Organism: Rattus norvegicus
Source: Rat Genome Database disease ontology annotations
Evidence codes: ISO sequence orthology

Genes annotated directly (1):
- Mrtfb (myocardin related transcription factor B): ISO from ClinVar PMID:37013900

Disease: Metrorrhagia
Abnormal uterine bleeding that is not related to MENSTRUATION, usually in females without regular MENSTRUAL CYCLE. The irregular and unpredictable bleeding usually comes from a dysfunctional ENDOMETRIUM.
Identifier: DOID:9004160
Synonyms: Bleeding Between Periods; Breakthrough Bleeding; Dysfunctional Uterine Bleeding; Dysfunctional Uterine Bleedings; Intermenstrual Bleeding; Spotting
Parent terms: is a endometrial disease; is a Uterine Hemorrhage
